Organism: Macaca mulatta
Source: Gene Ontology annotations
Aspect: molecular function
Evidence codes: IEA electronic annotation

Genes annotated directly (1):
- HYKK: enables, IEA

GO term: hydroxylysine kinase activity
Catalysis of the reaction: erythro-5-hydroxy-L-lysine + GTP = 5-phosphonooxy-L-lysine + GDP + 2 H+.
Identifier: GO:0047992
Parent terms: is a phosphotransferase activity, alcohol group as acceptor; is a amino acid kinase activity
